Set: beta-D-Glucuronoside
Species: Homo sapiens
Database: Harmonizome dataset MW Enzyme Metabolite Associations
Link: https://www.kegg.jp/entry/C03033
Set type: metabolite
Association: protein-metabolite associations from low-throughput or high-throughput metabolomics studies
Measurement: association by data aggregation

Genes (15):
- UGT1A4 (UDP glucuronosyltransferase family 1 member A4)
- UGT2B4 (UDP glucuronosyltransferase family 2 member B4)
- UGT1A10 (UDP glucuronosyltransferase family 1 member A10)
- UGT1A9 (UDP glucuronosyltransferase family 1 member A9)
- UGT2B17 (UDP glucuronosyltransferase family 2 member B17)
- UGT1A7 (UDP glucuronosyltransferase family 1 member A7)
- UGT1A8 (UDP glucuronosyltransferase family 1 member A8)
- UGT2B10 (UDP glucuronosyltransferase family 2 member B10)
- UGT2B7 (UDP glucuronosyltransferase family 2 member B7)
- UGT2B28 (UDP glucuronosyltransferase family 2 member B28)
- UGT2A2 (UDP glucuronosyltransferase family 2 member A2)
- GUSB (glucuronidase beta)
- UGT2A1 (UDP glucuronosyltransferase family 2 member A1 complex locus)
- UGT2B15 (UDP glucuronosyltransferase family 2 member B15)
- UGT1A6 (UDP glucuronosyltransferase family 1 member A6)
